# CREB1 (cAMP responsive element binding protein 1)

Organism: Homo sapiens
Source: ChEA3 tissue library, fibroblast
Content: genes co-expressed with the factor in samples of this tissue

Co-expressed genes (300):
AC125634.1 ECHDC3 RP11-597K23.1 FABP5P2 SMG1P1 MARCHF3 JMJD1C RAD51L3-RFFL ZMYM2 AC110602.1 POU2F1 RBAK SLC35G2 USP32P2 MITD1 SPTY2D1 SERBP1P5 SUPT20H SECISBP2 BPTF PGCKA1 FNBP1L PCDH11X SMAD4 WDR48
DMTF1 PTBP3 IFIT5 B3GNT2 HIGD1AP11 ALMS1 TET1 MYSM1 AC016577.1 LRP6 BMPR1A IBTK PPP4R3A GPBP1L1 PPP1R12A RAB3GAP2 MBTD1 DDX18 WRN ZNF121 TMX1 CH17-232I21.1 TRIP11 KIAA1958 MYO5C
CRLF3 AL355480.1 WNK3 MTX3 RBM47 SET PPP6R3 HMGN1P8 RBM26 ZNF644 PHF3 BRWD1 WDR35 FGD4 NRAS ARFGEF1 CTNNA2 ZBTB44 YES1 XRN2 CDC50B RNF207 G3BP1 SPAST ICE2
KANSL1L UNC93B6 EXOG CHD7 ESRP1 LIN28B ENAH INTS2 GABRB3 TCERG1 TRIM24 KIF2A P2RY1 PAWR ADGRG2 HELZ WAPL CDC73 RIF1 GCNT2 AC016549.1 ZFP42 NPM1 USP44 USP9X
RPL31P7 ARHGAP8 SKIL KDM6A PIK3C2A SYN3 UBN2 FGFR1OP2 DICER1 MAPK6 THRAP3 CXADR B3GAT1 NBN AKAP9 FAM169A LCK RBM27 PRR14L ZNF33A RP13-258O15.1 KIAA1143 PHF14 SMG1 GPBP1
ZNF678 FZD3 ZNF451 PRKD3 CEP350 LRBA NANOG MYCBP2 RP11-458F8.3 RP11-382A20.3 ZBTB37 N4BP2 NR6A1 BCLAF1 TERF1 SYNE2 ABI2 DMXL1 ADGRV1 SMIM35 UBE2V1P9 ATF7IP LRIG2 TJP1 ATCAY
SLC39A10 RP11-546B8.1 RP11-1264N5.1 EML4 FGFR2 L1TD1 SACK1F QSER1 PREX2 GULP1 EIF4EBP2 GNRHR SLFN13 FHDC1 TIGD1 ERCC6L2 TMEM170A NUP88 GRK3 ZDBF2 STRBP VWDE UBR5 TRIM71 HOMER1
DBT PANK3 UBE4A POLR3G LARS1 ZNF462 KDM5B ADNP2 AASS ZNF551 WDFY3 RP11-255H23.2 DCP2 PROM1 CHD1 RIMKLB AP3B1 ZNF532 PAXBP1 RNMT AGTPBP1 ZNF280D DUSP16 MED13 GOLGA2P5
SP4 MGA VASH2 ITPR2 RP11-545E8.1 CREBRF CBX5 DLGAP1 BRAF SINHCAF XPO4 TC2N ZNF217 PUS7L GRID2 FUBP1 LCOR PTBP2 KNOP1 PPP4R2 RLF NKAIN1 U2SURP PTPN4 CALN1
NUDT3 AC073476.1 GJC1 PRKCI CECR2 CCND2 MAL2 NSD1 ANAPC1 DGKK IGF2BP1 RMND5A FOXI3 ASH1L RAB11FIP4 NUP155 ZNF525 FAM133CP CTD-2545M3.6 NLK MDN1 PRKX LIN28A PRP4K GLRA1
ADD2 ZNF281 TUT4 DST DDHD1 NAIP NR2C1 ZBTB41 ZNF43 ZNF827 ORC2 RBM12B BRWD3 ACVR2B F11R CRIPTO EIF4B TAOK1 HLA-DPB2 ANKRD17 ZNF681 RP1-190J20.2 RAPGEF6 B3GALT1 IGSF1
PDE3B JADE1 CRIP3 HTR7 TRIM33 PUS7 POMK GMPS NHLRC3 NAP1L3 RFX7 PHLPP1 KDF1 DCAF16 MYEF2 RANBP2 LIN7C CENPC NLN KIF21B RP11-313J2.1 JARID2 CNOT2 CAMKV SMG1P3
